# VEGF signaling pathway

Organism: Mus musculus
Source: PANTHER Pathway, Enrichment Map gene sets
Note: members projected from human orthologs

Genes (59):
- Rac1 (Rac family small GTPase 1)
- Arhgap1 (Rho GTPase activating protein 1)
- Ptk2 (PTK2 protein tyrosine kinase 2)
- Tgfb1i1 (transforming growth factor beta 1 induced transcript 1)
- Nras (Nras proto-oncogene, GTPase)
- Pik3c3 (phosphatidylinositol 3-kinase catalytic subunit type 3)
- Mapk14 (mitogen-activated protein kinase 14)
- Hif1a (hypoxia inducible factor 1, alpha subunit)
- Rac3 (Rac family small GTPase 3)
- Plcg2 (phospholipase C, gamma 2)
- Prkcz (protein kinase C, zeta)
- Prkd2 (protein kinase D2)
- Sphk2 (sphingosine kinase 2)
- Prkd1 (protein kinase D1)
- Ets1 (Ets proto-oncogene 1, transcription factor)
- Vegfa (vascular endothelial growth factor A)
- Prkci (protein kinase C, iota)
- Pik3r1 (phosphoinositide-3-kinase regulatory subunit 1)
- Casp9 (caspase 9)
- Raf1 (Raf1 proto-oncogene, serine/threonine kinase)
- Pik3cb (phosphatidylinositol-4,5-bisphosphate 3-kinase catalytic subunit beta)
- Pik3r2 (phosphoinositide-3-kinase regulatory subunit 2)
- Rac2 (Rac family small GTPase 2)
- Prkcb (protein kinase C, beta)
- Cryab (crystallin, alpha B)
- Pik3c2b (phosphatidylinositol-4-phosphate 3-kinase catalytic subunit type 2 beta)
- Map2k2 (mitogen-activated protein kinase kinase 2)
- Mapkapk3 (mitogen-activated protein kinase-activated protein kinase 3)
- Sh2d2a (SH2 domain containing 2A)
- Lpxn (leupaxin)
- Cryaa (crystallin, alpha A)
- Pxn (paxillin)
- Pik3c2a (phosphatidylinositol-4-phosphate 3-kinase catalytic subunit type 2 alpha)
- Mapk1 (mitogen-activated protein kinase 1)
- Araf (Araf proto-oncogene, serine/threonine kinase)
- Plcg1 (phospholipase C, gamma 1)
- Pik3ca (phosphatidylinositol-4,5-bisphosphate 3-kinase catalytic subunit alpha)
- Prkcd (protein kinase C, delta)
- Sphk1 (sphingosine kinase 1)
- Hspb1 (heat shock protein family B (small) member 1)
- Braf (B-Raf proto-oncogene, serine/threonine kinase)
- Prr5 (proline rich 5 (renal))
- Prkcg (protein kinase C, gamma)
- Kdr (kinase insert domain protein receptor)
- Nos3 (nitric oxide synthase 3, endothelial cell)
- Pik3cd (phosphatidylinositol-4,5-bisphosphate 3-kinase catalytic subunit delta)
- Prkcq (protein kinase C, theta)
- Prkca (protein kinase C, alpha)
- Map2k1 (mitogen-activated protein kinase kinase 1)
- Akt1 (Akt serine/threonine kinase 1)
- Shc2 (SHC (Src homology 2 domain containing) transforming protein 2)
- Hras (Hras proto-oncogene, GTPase)
- Prkch (protein kinase C, eta)
- Mapkapk2 (MAP kinase-activated protein kinase 2)
- Mapk3 (mitogen-activated protein kinase 3)
- Pla2g4a (phospholipase A2, group IVA (cytosolic, calcium-dependent))
- Prkce (protein kinase C, epsilon)
- Prkd3 (protein kinase D3)
- Arhgap8 (Rho GTPase activating protein 8)

Identifier: P00056
